BHLHE41 (basic helix-loop-helix family member e41)
Homo sapiens, ChEA3 tissue library, cervix

Content: genes co-expressed with the factor in samples of this tissue

Co-expressed genes (300):
NALF1, RP11-347H15.5, NPM1P22, RP11-941H19.1, JAK2, RP1-140K8.2, RP11-383G10.3, RP11-428J1.2, HNRNPA1P32, RP11-57C19.2, ACOX3, RNF175, RPS19P1, AC013429.5, AC012065.5, FAXC, RPL7P51, RPS24P6, AC009245.3, RP11-157L10.1, RPL21P129, KLF17, ENAM, RP11-389O22.4, AC074117.13,
RPL36AP26, RPS4XP22, FCRL1, MTND4P35, RPL19P13, RPL7P56, MAPK8IP2, TPM3P7, RBM44, RPL35AP33, YWHAZP5, RPS4XP1, MTND6P4, RP11-668G10.2, RP11-529H20.3, DLEU7, RADIL, BTK, UBE2E2, MTCO1P2, APH1B, OOEP, ELMOD2, CPED1, RPL21P23,
RPL21P103, IBSP, RP11-264F23.1, ZNF613, UTP14C, ST3GAL5, FLT1, PRICKLE4, RP11-3D23.1, PPIAL4F, CD37, RPS7P11, RPL26P35, DCSTAMP, PTMAP4, AP000568.2, TFB1M, ARHGAP12, RP11-330L19.2, MTRNR2L13, CDHR4, RP3-406A7.3, TRIM63, SLC67A1-AS, CLEC11A,
CSTB, RPL9P32, VPS35P1, RPS24P17, CRTAM, RPL26P37, CTD-2510F5.6, TERF1, ZNF816, NANOGNB, RPL7P47, GABRA1, CBLN2, RP11-325P15.2, THUMPD2, RPL19P20, AC016712.2, RPL13P2, CFAP206, SNX29P1, UPK1B, RP11-345K20.2, AC005534.6, RP11-179H18.5, ZNF559-ZNF177,
RP11-333A23.2, ZIK1, AC007969.5, C16orf86, ZNF534, FTLP3, TIMM8B, RP11-1109M24.13, RP11-729L2.2, BTN3A1, RPL21P133, RP11-311P8.2, RPL13AP6, CCDC102B, ZNF723, SWSAP1, TLX1, MTATP8P1, FTH1P1, RNF103-CHMP3, RP11-32B5.1, RPL21P7, RPL7P12, SREK1IP1, TRAV27,
CYTL1, RP11-478H16.1, RPS15AP1, HMGB2P1, RPL17P25, OPTN, RP11-235D19.2, TRGV8, RP1-228H13.2, RP11-147K6.1, GTF2IRD1P1, RP11-781E19.1, RPL31P61, RP1-313L4.4, FAM120A2P, RPS8P10, IL4I1, RP11-478B9.2, TERF1P1, RPL5P5, RP11-696L21.2, RP11-51L5.2, RPS17P13, RP11-310A13.2, RP11-395C3.1,
TERF1P3, RPS23P3, RPL35AP19, TERF1P4, RP11-701I24.1, AP000641.1, NRBF2P1, RP11-757G14.3, CTD-2651B20.2, RP11-297B17.2, HMGB1P29, RP11-112N19.1, AP000343.1, RP11-288G3.3, CHORDC2P, MT1F, UBE3AP2, ABRAXAS2, UBA52P3, RP11-983G14.3, RP11-7G12.1, HNRNPCP8, RP11-864J10.2, RPS3AP4, YWHAZP2,
RPL8P2, RP11-543B16.1, RPL21P12, ARPC3P2, ZNF117, ZNF728, CALN1, CTD-2370N5.3, RPL34P6, RP11-366M4.1, RP11-492M23.2, AC093166.1, RPS3AP35, DENND1C, TCHP, RPL21P17, ASB15, RPL35AP26, AC013429.4, RP13-383K5.4, RP11-69M1.3, RP11-80I15.1, ADGRE1, RPLP1P13, NDUFB5P1,
NPM1P12, ARHGAP18, INSYN1, LZTS1, AP1B1P1, RPL10L, NPM1P21, RP4-612B15.2, DRC7, CDC40, ARHGAP10, AIRE, AC008753.3, LRRK2, AKNAD1, CTDP1, FCGR1CP, HMGN2P6, AC093107.7, RPL30P5, APCDD1, BCL11A, SLC7A13, RAB4B, SPP1,
COX20P1, SNX2, RPL7P33, RP11-120J4.1, SGTB, RHOXF2, RP11-317B17.3, RP11-436J20.1, RPL7AP58, KRABD1, RPL37P23, RP5-1107A17.2, IL21R, PON1, CENPCP1, RPL13AP3, ESF1, RP11-624L12.1, IGHVII-44-3, SPI1, AC007365.4, AC009413.2, RNF111, TREX2, CYP4F62P,
HSPD1P5, IMPG2, LACTB, FES, NRXN3, TAOK3, HTR2B, RP4-641G12.4, AIMP1, FRG2B, RP4-775C13.1, DENND2D, RP11-163G10.2, RPL12P16, RNF25, BTN2A3P, RP11-62E14.2, RP13-585F24.1, TAF1B, RP11-313P13.4, OBI1, RP11-259P15.1, FMO4, AC004953.1, NEK3,
RP11-693N9.2, RASSF4, NLRC4, NRG3, DENND2A, GPR26, GZMB, RSPRY1, ARL6IP5, RP3-417G15.1, SAXO2, AIPL1, SEPTIN7P7, NDUFB6, RPL34P21, RPS3AP49, RPL35P2, PBDC1, CYP27A1, SLC35A1, RP11-480N24.4, METTL21EP, RPS15P5, RP11-309P22.1, MTCO1P24
